Gene list: chaperone mediated protein folding requiring cofactor (GO:0051085)
Species: Saccharomyces cerevisiae
Database: YeastEnrichr library GO Biological Process 2018
Set type: genes annotated to a Gene Ontology biological process

Genes (15):
ECM10, HSP10, HSP104, KAR2, LHS1, SIS1, SSA1, SSA2, SSA3, SSA4, SSB1, SSB2, SSC1, SSQ1, SSZ1
